post-transcriptional regulation of gene expression
Homo sapiens, Gene Ontology annotations

Any process that modulates the frequency, rate or extent of gene expression after the production of an RNA transcript.

Identifier: GO:0010608
Synonyms: posttranscriptional regulation of gene expression
Parent terms: is a regulation of gene expression
Child terms with annotated genes: regulation of translation (414); mRNA localization resulting in post-transcriptional regulation of gene expression (2); post-transcriptional gene silencing (680); regulation of RNA stability (303)
Aspect: biological process
Further genes annotated only to more specific terms: 1097
Evidence codes: IBA biological aspect of ancestor; IDA direct assay; IEA electronic annotation; IMP mutant phenotype; ISS sequence or structural similarity

Genes annotated directly (20):
- ATG14 (autophagy related 14): involved in, IMP (has input SQSTM1; has input BECN1) PMID:23878393
- GCNT2 (glucosaminyl (N-acetyl) transferase 2 (I blood group)): involved in, IMP (has input CDH1) PMID:21750175
- LARP1 (La ribonucleoprotein 1, translational regulator): involved in, IDA PMID:26001795
- LARP4 (La ribonucleoprotein 4): involved in, IDA PMID:26001795
- MATR3 (matrin 3): involved in, IDA PMID:21771347
- METTL16 (methyltransferase 16, RNA N6-adenosine): involved in, IDA PMID:28525753; IBA; IEA
- NANOS1 (nanos C2HC-type zinc finger 1): acts upstream of or within, IDA PMID:25100735
- NUDT21 (nudix hydrolase 21): involved in, ISS; IEA
- PARP9 (poly(ADP-ribose) polymerase family member 9): involved in, IMP (has input DTX3L) PMID:26479788
- PER1 (period circadian regulator 1): involved in, ISS; IEA
- PUM1 (pumilio RNA binding family member 1): acts upstream of or within, IDA PMID:25100735 | acts upstream of positive effect, IMP PMID:28431233
- PUM2 (pumilio RNA binding family member 2): acts upstream of or within, IDA PMID:25100735 | acts upstream of positive effect, IMP PMID:28431233
- RC3H1 (ring finger and CCCH-type domains 1): involved in, ISS
- SPOUT1 (SPOUT domain containing methyltransferase 1): acts upstream of positive effect, IMP PMID:28431233
- TDRD7 (tudor domain containing 7): involved in, IMP PMID:21436445
- TRIM71 (tripartite motif containing 71): acts upstream of positive effect, IMP PMID:28431233 | involved in, IBA
- YTHDC1 (YTH N6-methyladenosine RNA binding protein C1): involved in, ISS; IEA
- ZC3H10 (zinc finger CCCH-type containing 10): acts upstream of positive effect, IDA PMID:28431233
- ZC3H7A (zinc finger CCCH-type containing 7A): acts upstream of positive effect, IMP PMID:28431233 | involved in, IEA
- ZC3H7B (zinc finger CCCH-type containing 7B): acts upstream of positive effect, IMP PMID:28431233 | involved in, IEA

Genes annotated directly: involved in, IBA (10):
- PABPC1 (poly(A) binding protein cytoplasmic 1)
- PABPC1L (poly(A) binding protein cytoplasmic 1 like)
- PABPC1L2A (poly(A) binding protein cytoplasmic 1 like 2A)
- PABPC3 (poly(A) binding protein cytoplasmic 3)
- PABPC4 (poly(A) binding protein cytoplasmic 4)
- PABPC4L (poly(A) binding protein cytoplasmic 4 like)
- PABPC5 (poly(A) binding protein cytoplasmic 5)
- RBMS1 (RNA binding motif single stranded interacting protein 1)
- RBMS2 (RNA binding motif single stranded interacting protein 2)
- RBMS3 (RNA binding motif single stranded interacting protein 3)

Genes annotated directly: involved in, IEA (7):
FXR1, CDC37, CAV1, RIDA, LIN28B, ACE, LIN28A
